Organism: Homo sapiens
Source: Harmonizome dataset InterPro Predicted Protein Domain Annotations
Set type: protein domain
Association: protein-protein domain associations by sequence similarity to domain signatures
Measurement: association by computational motif search

Genes (18):
DRG1, DRG2, ERAL1, GNL1, GNL2, GNL3, GNL3L, GTPBP10, GTPBP3, GTPBP4, GTPBP6, GTPBP8, LSG1, MTG1, MTG2, NOA1, OLA1, URGCP

Set: GTP binding domain
Link: https://www.ebi.ac.uk/interpro/entry/IPR006073
